# PMC4508061-pone.0132453.s001.pdf-1-MAPKAPK2 MAPKAPK2

Organism: Homo sapiens
Source: Enrichr library Rummagene kinases
Set type: gene sets mined from supplementary tables of open-access papers
Resource: https://rummagene.com/

Genes (44):
- PAK4 (p21 (RAC1) activated kinase 4)
- NEK3 (NIMA related kinase 3)
- MERTK (MER proto-oncogene, tyrosine kinase)
- MELK (maternal embryonic leucine zipper kinase)
- MST1 (macrophage stimulating 1)
- NEK11 (NIMA related kinase 11)
- MKNK2 (MAPK interacting serine/threonine kinase 2)
- PAK1 (p21 (RAC1) activated kinase 1)
- MAPKAPK5 (MAPK activated protein kinase 5)
- MST1L (macrophage stimulating 1 like (pseudogene))
- PAK6 (p21 (RAC1) activated kinase 6)
- MUSK (muscle associated receptor tyrosine kinase)
- PAK2 (p21 (RAC1) activated kinase 2)
- PAK3 (p21 (RAC1) activated kinase 3)
- BUB1B-PAK6 (BUB1B-PAK6 readthrough)
- MARK3 (microtubule affinity regulating kinase 3)
- MAP3K3 (mitogen-activated protein kinase kinase kinase 3)
- NEK4 (NIMA related kinase 4)
- PASK (PAS domain containing serine/threonine kinase)
- MARK4 (microtubule affinity regulating kinase 4)
- MAP2K2 (mitogen-activated protein kinase kinase 2)
- NEK6 (NIMA related kinase 6)
- MYLK3 (myosin light chain kinase 3)
- NEK7 (NIMA related kinase 7)
- MAPKAPK3 (MAPK activated protein kinase 3)
- MARK1 (microtubule affinity regulating kinase 1)
- PAK5 (p21 (RAC1) activated kinase 5)
- STK26 (serine/threonine kinase 26)
- MATK (megakaryocyte-associated tyrosine kinase)
- NEK9 (NIMA related kinase 9)
- STK3 (serine/threonine kinase 3)
- MAP2K1 (mitogen-activated protein kinase kinase 1)
- MYLK2 (myosin light chain kinase 2)
- MAP2K6 (mitogen-activated protein kinase kinase 6)
- MAP3K2 (mitogen-activated protein kinase kinase kinase 2)
- MKNK1 (MAPK interacting serine/threonine kinase 1)
- NLK (nemo like kinase)
- MINK1 (misshapen like kinase 1)
- MET (MET proto-oncogene, receptor tyrosine kinase)
- MARK2 (microtubule affinity regulating kinase 2)
- NEK2 (NIMA related kinase 2)
- NEK1 (NIMA related kinase 1)
- MYLK (myosin light chain kinase)
- STK24 (serine/threonine kinase 24)

Study: PMC4508061
